proteasome storage granule assembly
Saccharomyces cerevisiae S288C, Gene Ontology annotations

The aggregation, arrangement and bonding together of a set of components to form a proteasome storage granule.

Identifier: GO:1902906
Synonyms: proteasome storage granule formation
Parent terms: is a membraneless organelle assembly
Aspect: biological process
Evidence codes: IDA direct assay; IMP mutant phenotype

Genes annotated directly (5):
- BLM10 (proteasome activator BLM10): involved in, IMP PMID:23982732
- PMA1 (H(+)-exporting P2-type ATPase PMA1): involved in, IMP PMID:23690178
- VMA2 (H(+)-transporting V1 sector ATPase subunit B): involved in, IMP PMID:23690178
- DSK2 (ubiquitin domain-containing protein DSK2): involved in, IDA PMID:41673446
- RPN11 (proteasome regulatory particle lid subunit RPN11): involved in, IMP PMID:23936414
